Cell type: Granular cells, Brain
Species: Mus musculus
Database: singleCellBase
Subtypes: Granule neuron progenitors; GNP_G1; GNP_S; GNP_G2M; GNP_mature; Hippocampal granule; Hippocampal granule precursor
Papers: Medulloblastoma Arises from the Persistence of a Rare and Transient Sox2 + Granule Neuron Precursor | Resolving medulloblastoma cellular architecture by single-cell genomics | Single-Cell Transcriptomics in Medulloblastoma Reveals Tumor-Initiating Progenitors and Oncogenic Cascades during Tumorigenesis and Relapse | DISC:a highly scalable and accurate inference of gene expression and structure for single-cell transcriptomes using semi-supervised deep learning
Tissue: Brain

Markers, PMID 32294450 (1):
- Atoh1 (atonal bHLH transcription factor 1)

Markers, PMID 31341285 (1):
Pax6

Markers, PMID 31474569 (5):
- Zic1 (zinc finger protein of the cerebellum 1)
- Ung (uracil DNA glycosylase)
- Srebf1 (sterol regulatory element binding transcription factor 1)
- Mcm6 (minichromosome maintenance complex component 6)
- Atoh1 (atonal bHLH transcription factor 1)

Markers, PMID 31474569 (5):
Atoh1, Dek, H1f6, Top2a, Zic2

Markers, PMID 31474569 (5):
- Atoh1 (atonal bHLH transcription factor 1)
- Ccnb2 (cyclin B2)
- Cdc20 (cell division cycle 20)
- Cenpa (centromere protein A)
- Zic3 (zinc finger protein of the cerebellum 3)

Markers, PMID 31474569 (5):
Tubb3, Atoh1, Neurod1, Zic4, Rbfox3

Markers, PMID 31474569 (3):
- Lhx5 (LIM homeobox protein 5)
- Skor1 (SKI family transcriptional corepressor 1)
- Tfa2b

Markers, PMID 32650816 (1):
Prox1

Markers, PMID 32650816 (2):
Nrp2, Prox1
